Proliferating cells, Brain
Homo sapiens, singleCellBase

Subtypes: Proliferating precusors; Proliferative precursors
Papers: Mapping developmental trajectories and subtype diversity of normal and glaucomatous human retinal ganglion cells by single-cell transcriptome analysis | Electrophysiological Maturation of Cerebral Organoids Correlates with Dynamic Morphological and Cellular Development
Tissue: Brain

Markers, PMID 32557945 (2):
UBE2C, CCNB1

Markers, PMID 32976764 (7):
- FOXG1 (forkhead box G1)
- GAD2 (glutamate decarboxylase 2)
- LHX2 (LIM homeobox 2)
- MAP2 (microtubule associated protein 2)
- MKI67 (marker of proliferation Ki-67)
- DLX5 (distal-less homeobox 5)
- NUSAP1 (nucleolar and spindle associated protein 1)
